Gene set: DIO3
Species: Homo sapiens
Database: Harmonizome dataset Pathway Commons Protein-Protein Interactions
Description: deiodinase, iodothyronine, type III. The protein encoded by this intronless gene belongs to the iodothyronine deiodinase family. It catalyzes the inactivation of thyroid hormone by inner ring deiodination of the prohormone thyroxine (T4) and the bioactive hormone 3,3',5-triiodothyronine (T3) to inactive metabolites, 3,3',5'-triiodothyronine (RT3) and 3,3'-diiodothyronine (T2), respectively. This enzyme is highly expressed in the pregnant uterus, placenta, fetal and neonatal tissues, suggesting that it plays an essential role in the regulation of thyroid hormone inactivation during embryological development. This protein contains a selenocysteine (Sec) residue, which is essential for efficient enzyme activity. The selenocysteine is encoded by the UGA codon, which normally signals translation termination. The 3' UTR of Sec-containing genes have a common stem-loop structure, the sec insertion sequence (SECIS), which is necessary for the recognition of UGA as a Sec codon rather than as a stop signal. [provided by RefSeq, Jul 2008] (NCBI Entrez Gene Database, 1735)
Link: http://www.ncbi.nlm.nih.gov/gene/1735
Set type: interacting protein
Association: protein-protein associations from low-throughput or high-throughput protein-protein interaction data
Measurement: association by data aggregation

Genes (3):
APP, PRMT5, PRMT7
